Organism: Mus musculus
Source: MSigDB 2026.2.Mm, Mammalian Phenotype Ontology

Members (18):
Clps Nkx2-3 Slc10a2 Lipe Abhd11 Cyp2c70 Eif2ak3 Pnlip Acot13 Cyth3 Abcb4 Sar1b Tnf Cyp8b1 Slc51a P2ry13 Cyp7a1 Cyp27a1

Gene set: MP_ABNORMAL_FECES_LIPID_LEVEL
any anomaly in the concentrations of fat-soluble substances (molecules composed of carbon and hydrogen and are characteristically insoluble in water) in the feces
Exact source: MP:0014476
